# cardiac muscle tissue development (GO:0048738)

Organism: Drosophila melanogaster
Source: FlyEnrichr library GO Biological Process GeneRIF
Set type: genes linked to the term through PubMed papers that mention both

Genes (11):
- aop (anterior open)
- CanA1 (Calcineurin A1)
- Dscam1 (Down syndrome cell adhesion molecule 1)
- Fmr1 (Fragile X messenger ribonucleoprotein 1)
- foxo (forkhead box, sub-group O)
- hpo (hippo)
- Mef2 (Myocyte enhancer factor 2)
- Mmp1 (Matrix metalloproteinase 1)
- Mmp2 (Matrix metalloproteinase 2)
- pnr (pannier)
- tin (tinman)
